Gene list: protein localization to rhabdomere (GO:1990146)
Species: Drosophila melanogaster
Database: FlyEnrichr library GO Biological Process GeneRIF
Set type: genes linked to the term through PubMed papers that mention both

Genes (13):
- Abl (Abl tyrosine kinase)
- baz (bazooka)
- crb (crumbs)
- inaD (inactivation no afterpotential D)
- Khc (Kinesin heavy chain)
- Rab11 (Rab11)
- rtp (retinophilin)
- sdt (stardust)
- Sec15 (Secretory 15)
- Sec5 (Secretory 5)
- Sec6 (Secretory 6)
- shot (short stop)
- trpl (transient receptor potential-like)
